Organism: Mus musculus
Source: miEAA, miRBase Pubmed precursor

microRNAs (353):
mmu-let-7a-1, mmu-let-7a-2, mmu-let-7b, mmu-let-7c-1, mmu-let-7c-2, mmu-let-7d, mmu-let-7e, mmu-let-7f-1, mmu-let-7f-2, mmu-let-7g, mmu-let-7i, mmu-mir-100, mmu-mir-101a, mmu-mir-101b, mmu-mir-103-1, mmu-mir-103-2, mmu-mir-105, mmu-mir-106a, mmu-mir-106b, mmu-mir-107, mmu-mir-10a, mmu-mir-10b, mmu-mir-122, mmu-mir-124-1, mmu-mir-124-2,
mmu-mir-124-3, mmu-mir-125a, mmu-mir-125b-1, mmu-mir-125b-2, mmu-mir-126a, mmu-mir-127, mmu-mir-128-1, mmu-mir-128-2, mmu-mir-129-1, mmu-mir-129-2, mmu-mir-130a, mmu-mir-130b, mmu-mir-132, mmu-mir-133a-1, mmu-mir-133a-2, mmu-mir-133b, mmu-mir-134, mmu-mir-135a-1, mmu-mir-135a-2, mmu-mir-135b, mmu-mir-136, mmu-mir-137, mmu-mir-138-1, mmu-mir-138-2, mmu-mir-139,
mmu-mir-140, mmu-mir-141, mmu-mir-142a, mmu-mir-143, mmu-mir-144, mmu-mir-145a, mmu-mir-146a, mmu-mir-146b, mmu-mir-147, mmu-mir-148a, mmu-mir-148b, mmu-mir-149, mmu-mir-150, mmu-mir-151, mmu-mir-152, mmu-mir-153, mmu-mir-154, mmu-mir-155, mmu-mir-15a, mmu-mir-15b, mmu-mir-16-1, mmu-mir-16-2, mmu-mir-17, mmu-mir-181a-1, mmu-mir-181a-2,
mmu-mir-181b-1, mmu-mir-181b-2, mmu-mir-181c, mmu-mir-181d, mmu-mir-182, mmu-mir-183, mmu-mir-184, mmu-mir-185, mmu-mir-186, mmu-mir-187, mmu-mir-188, mmu-mir-18a, mmu-mir-18b, mmu-mir-190a, mmu-mir-190b, mmu-mir-191, mmu-mir-192, mmu-mir-193a, mmu-mir-193b, mmu-mir-194-1, mmu-mir-194-2, mmu-mir-195a, mmu-mir-196a-1, mmu-mir-196a-2, mmu-mir-196b,
mmu-mir-199a-1, mmu-mir-199a-2, mmu-mir-199b, mmu-mir-19a, mmu-mir-19b-1, mmu-mir-19b-2, mmu-mir-1a-1, mmu-mir-1a-2, mmu-mir-200a, mmu-mir-200b, mmu-mir-200c, mmu-mir-201, mmu-mir-202, mmu-mir-203, mmu-mir-204, mmu-mir-205, mmu-mir-206, mmu-mir-207, mmu-mir-208a, mmu-mir-208b, mmu-mir-20a, mmu-mir-20b, mmu-mir-210, mmu-mir-212, mmu-mir-214,
mmu-mir-216a, mmu-mir-216b, mmu-mir-217, mmu-mir-218-1, mmu-mir-218-2, mmu-mir-219a-1, mmu-mir-21a, mmu-mir-22, mmu-mir-221, mmu-mir-222, mmu-mir-223, mmu-mir-224, mmu-mir-23a, mmu-mir-23b, mmu-mir-24-1, mmu-mir-24-2, mmu-mir-25, mmu-mir-26a-1, mmu-mir-26a-2, mmu-mir-26b, mmu-mir-27a, mmu-mir-27b, mmu-mir-28a, mmu-mir-290a, mmu-mir-291a,
mmu-mir-291b, mmu-mir-292a, mmu-mir-293, mmu-mir-294, mmu-mir-295, mmu-mir-296, mmu-mir-297a-1, mmu-mir-297a-3, mmu-mir-297a-4, mmu-mir-297b, mmu-mir-297c, mmu-mir-298, mmu-mir-299a, mmu-mir-29a, mmu-mir-29b-1, mmu-mir-29b-2, mmu-mir-29c, mmu-mir-300, mmu-mir-301a, mmu-mir-301b, mmu-mir-302a, mmu-mir-302b, mmu-mir-302c, mmu-mir-302d, mmu-mir-30a,
mmu-mir-30b, mmu-mir-30c-1, mmu-mir-30c-2, mmu-mir-30d, mmu-mir-30e, mmu-mir-31, mmu-mir-32, mmu-mir-320, mmu-mir-322, mmu-mir-323, mmu-mir-324, mmu-mir-325, mmu-mir-326, mmu-mir-327, mmu-mir-328, mmu-mir-329, mmu-mir-33, mmu-mir-330, mmu-mir-331, mmu-mir-335, mmu-mir-337, mmu-mir-338, mmu-mir-339, mmu-mir-340, mmu-mir-341,
mmu-mir-342, mmu-mir-343, mmu-mir-344-1, mmu-mir-344-2, mmu-mir-345, mmu-mir-34a, mmu-mir-34b, mmu-mir-34c, mmu-mir-350, mmu-mir-351, mmu-mir-361, mmu-mir-362, mmu-mir-363, mmu-mir-365-1, mmu-mir-365-2, mmu-mir-367, mmu-mir-369, mmu-mir-370, mmu-mir-374b, mmu-mir-375, mmu-mir-376a, mmu-mir-376b, mmu-mir-376c, mmu-mir-377, mmu-mir-378a,
mmu-mir-379, mmu-mir-380, mmu-mir-381, mmu-mir-382, mmu-mir-383, mmu-mir-384, mmu-mir-409, mmu-mir-410, mmu-mir-411, mmu-mir-412, mmu-mir-421, mmu-mir-423, mmu-mir-425, mmu-mir-429, mmu-mir-431, mmu-mir-433, mmu-mir-434, mmu-mir-449a, mmu-mir-449b, mmu-mir-450a-1, mmu-mir-450a-2, mmu-mir-450b, mmu-mir-451a, mmu-mir-453, mmu-mir-455,
mmu-mir-463, mmu-mir-465a, mmu-mir-465b-1, mmu-mir-465b-2, mmu-mir-465c-1, mmu-mir-465c-2, mmu-mir-466a, mmu-mir-466b-1, mmu-mir-466b-2, mmu-mir-466b-3, mmu-mir-466c-1, mmu-mir-466d, mmu-mir-466e, mmu-mir-466f-1, mmu-mir-466f-2, mmu-mir-466f-3, mmu-mir-466g, mmu-mir-466h, mmu-mir-467a-1, mmu-mir-467c, mmu-mir-467d, mmu-mir-467e, mmu-mir-470, mmu-mir-471, mmu-mir-483,
mmu-mir-484, mmu-mir-485, mmu-mir-486a, mmu-mir-487b, mmu-mir-488, mmu-mir-489, mmu-mir-493, mmu-mir-494, mmu-mir-495, mmu-mir-497a, mmu-mir-499, mmu-mir-500, mmu-mir-501, mmu-mir-503, mmu-mir-504, mmu-mir-509, mmu-mir-511, mmu-mir-532, mmu-mir-540, mmu-mir-541, mmu-mir-542, mmu-mir-543, mmu-mir-544, mmu-mir-547, mmu-mir-551b,
mmu-mir-568, mmu-mir-574, mmu-mir-582, mmu-mir-590, mmu-mir-598, mmu-mir-615, mmu-mir-652, mmu-mir-653, mmu-mir-654, mmu-mir-665, mmu-mir-666, mmu-mir-669c, mmu-mir-671, mmu-mir-672, mmu-mir-673, mmu-mir-674, mmu-mir-708, mmu-mir-741, mmu-mir-742, mmu-mir-743a, mmu-mir-743b, mmu-mir-744, mmu-mir-760, mmu-mir-770, mmu-mir-7a-1,
mmu-mir-7a-2, mmu-mir-7b, mmu-mir-802, mmu-mir-871, mmu-mir-872, mmu-mir-873a, mmu-mir-874, mmu-mir-875, mmu-mir-876, mmu-mir-877, mmu-mir-878, mmu-mir-879, mmu-mir-880, mmu-mir-881, mmu-mir-882, mmu-mir-883a, mmu-mir-883b, mmu-mir-9-1, mmu-mir-9-2, mmu-mir-9-3, mmu-mir-92a-1, mmu-mir-92a-2, mmu-mir-92b, mmu-mir-93, mmu-mir-96,
mmu-mir-98, mmu-mir-99a, mmu-mir-99b

microRNA set: 17604727
